Organism: Homo sapiens
Source: DISEASES (Jensen lab), knowledge channel; confidence from 1 to 5

Genes annotated directly: confidence 5, MedlinePlus (17):
- AANAT (aralkylamine N-acetyltransferase)
- AARS1 (alanyl-tRNA synthetase 1)
- ABCA3 (ATP binding cassette subfamily A member 3)
- CBFB (core-binding factor subunit beta)
- FLT3 (fms related receptor tyrosine kinase 3)
- KIT (KIT proto-oncogene, receptor tyrosine kinase)
- KRAS (KRas proto-oncogene, GTPase)
- MYH11 (myosin heavy chain 11)
- NPM1 (nucleophosmin 1)
- NRAS (NRAS proto-oncogene, GTPase)
- NUMA1 (nuclear mitotic apparatus protein 1)
- PML (PML nuclear body scaffold)
- RARA (retinoic acid receptor alpha)
- RUNX1 (RUNX family transcription factor 1)
- RUNX1T1 (RUNX1 partner transcriptional co-repressor 1)
- STAT5B (signal transducer and activator of transcription 5B)
- ZBTB16 (zinc finger and BTB domain containing 16)

Term: ICD10:C920
